Organism: Macaca mulatta
Source: Gene Ontology annotations
Aspect: molecular function
Evidence codes: IEA electronic annotation

Genes annotated directly (3):
- IGHMBP2 (immunoglobulin mu DNA binding protein 2): enables, IEA
- RECQL: enables, IEA
- UPF1: enables, IEA

GO term: double-stranded DNA helicase activity
Catalysis of the reaction: ATP + H2O = ADP + phosphate, in the presence of double-stranded DNA; drives the unwinding of a DNA helix.
Identifier: GO:0036121
Synonyms: double-stranded DNA-dependent ATP-dependent DNA helicase activity; double-stranded DNA-dependent ATPase activity; dsDNA-dependent ATP-dependent DNA helicase activity; dsDNA-dependent ATPase activity
Parent terms: is a DNA helicase activity
